# decreased pancreatic primary cilium number

Organism: Mus musculus
Source: Mouse Genome Informatics, Mammalian Phenotype annotations of single-gene genotypes

reduced number of the nonmotile primary cilia that are found in the normal duct, islet, and centroacinar cells of the pancreas and function in sensing and signal transduction

Genes whose perturbation gives this phenotype (1):
- Ift88 (intraflagellar transport 88): Ift88<Tg737Rpw>/Ift88<Tg737Rpw> PMID:15226261; Ift88<Tg737Rpw>/Ift88<Tg737Rpw> PMID:15580285

Identifier: MP:0014094
Synonyms: reduced pancreatic primary cilium number
Parent terms: is a abnormal pancreatic primary cilium morphology
